Gene class: Microtubules (subcellular location)
Species: Homo sapiens
Database: Human Protein Atlas

Genes (356):
AAMP, ACP4, ACSF2, ACTR1A, ACTR1B, ADAMTS20, ADRB2, AGBL5, AIDA, AKNAD1, AKT1, ALKBH8, ALMS1, ANAPC7, ANKRD24, ANKRD54, ANKRD65, ANO3, AOX1, ARC, ARHGAP35, ARHGEF28, ARL13B, ARL15, ARL6,
ASRGL1, ATG4A, BBLN, BRINP1, BUD31, C10orf67, C21orf91, C2CD4C, CA11, CAPSL, CCDC117, CCDC14, CCDC32, CCDC40, CCDC57, CDC42, CDC42EP2, CDC42EP4, CDH26, CDK16, CENPE, CEP120, CEP131, CEP76, CFAP298,
CFAP298-TCP10L, CFAP52, CFAP54, CFAP99, CHFR, CHMP4C, CHMP5, CISH, CKAP2, CKAP2L, CLNS1A, CNFN, CORO7-PAM16, CRACDL, CREG1, CRY1, CRYBB3, CRYBG1, CUEDC1, CUL3, CXCR2, DAPL1, DCDC2, DCTN1, DCXR,
DECR2, DENND5B, DEPDC4, DET1, DIAPH3, DNAAF5, DNAH2, DNAJA1, DNALI1, DPY19L3, DPYSL2, DST, DTNBP1, DYNC1I2, DYNLT2B, DZIP1L, EML4, ENSA, ENSG00000173867, ENSG00000198211, ENSG00000271254, ENSG00000286185, ENTPD1, ERI1, ERP29,
ESRRA, EVC2, EXOC1, F11R, FAM149B1, FAM91A1, FBXL20, FBXO30, FEZ1, FGFR1, FKBP6, FRYL, FSIP2, FUT9, GABRG3, GAN, GIGYF1, GIT2, GLIPR2, GPRIN2, GSTM1, GSTM2, GSTM3, GSTM4, GSTM5,
GTF2F2, GUCA1B, GYS1, HAS3, HAUS3, HIGD1B, HMMR, HOXC8, HPF1, HS3ST3A1, HSD3B1, HSD3B2, HYPK, IDO1, IFT20, IFT22, IFT43, IFT52, IFT88, IGBP1, IGBP1C, IMPG1, IQCB1, IRAK4, IRX5,
JPT1, KANK4, KATNB1, KCNE4, KIAA1671, KIF18A, KIF1B, KIF26B, KIF2B, KIFAP3, KLF4, KLHL22, KLHL4, KLHL5, KLHL6, KMT5B, LANCL1, LARP6, LDLRAP1, LRRC25, LRRC34, LRRC51, LRTOMT, MAP2K5, MAP4,
MAP7, MAPK1, MAPK3, MAPK6, MATK, MEGF6, MIB1, MINDY3, MRRF, MTR, MTUS1, MTUS2, MYL10, MYL2, NAA15, NAE1, NALCN, NAP1L1, NAV1, NBPF1, NBPF10, NBPF11, NBPF12, NBPF14, NBPF15,
NBPF19, NBPF20, NBPF26, NBPF8, NBPF9, NDRG1, NEK3, NEK8, NF1, NINL, NISCH, NUAK1, NUCB1, NUDCD2, NUDT14, NYAP2, OCRL, ODF2, OFD1, OTUD7B, OVGP1, PAM16, PARP4, PCDHA2, PCDHA8,
PCIF1, PCM1, PDCL2, PDE11A, PGAP2, PIK3CA, PIK3CD, PIK3R4, PINLYP, PJA2, PLA2G6, PLCB4, PLCD1, PMM2, PPDPF, PPP1R3E, PQBP1, PRC1, PRKACA, PRKACB, PRKACG, PRKCI, PRMT9, PRR23A, PRR23B,
PRR23C, PSMD12, PTPN7, RABIF, RAPGEFL1, RASEF, RBM39, RCAN2, RELL1, RHBDD3, RHOU, RNF141, RNF215, RPGRIP1, RPUSD2, RSPH10B, RSPH10B2, S100B, SACK1D, SCLT1, SEPTIN10, SEPTIN12, SEPTIN2, SEPTIN9, SGTB,
SH2D3A, SH3GL2, SHCBP1, SHMT2, SKA1, SLC16A4, SLC26A1, SLC29A4, SLC38A3, SLC38A6, SLN, SNX10, SPACA7, SPESP1, SPRY2, SPTAN1, SPTLC3, SRA1, SRRM3, SUGCT, SYNJ2, TAF1A, TAGLN, TBCA, TCTN2,
TCTN3, TIMM17B, TIPARP, TMEM116, TMEM138, TMEM200C, TMEM237, TMEM9, TMT1B, TNKS2, TNNT2, TOGARAM1, TOM1L2, TRAPPC8, TRMT112, TSPAN12, TSPAN33, TTBK2, TTC28, TTLL6, TTLL9, TUBA1A, TUBA1B, TUBA1C, TUBA3C,
TUBA3D, TUBA3E, TUBA4A, TUBA8, TUBB, TUBB1, TUBB2A, TUBB2B, TUBB3, TUBB4A, TUBB4B, TUBB6, TUBB8, TUBB8B, USP44, VHL, VPS45, WBP1L, WDR11, WNT5A, WWC2, ZBTB49, ZC4H2, ZNF165, ZNF347,
ZNF397, ZNF415, ZNF44, ZNF550, ZNF654, ZNF835
